# Fsd1

Organism: Mus musculus
Source: miEAA, miRTarBase mature

microRNAs (2):
- mmu-miR-124-3p
- mmu-miR-15a-5p
